spermidine synthase activity (GO:0004766)
Homo sapiens, miEAA, GO Annotations indirect mature

microRNAs (34):
hsa-miR-7855-5p, hsa-miR-1914-3p, hsa-miR-455-3p, hsa-miR-6833-3p, hsa-miR-1910-3p, hsa-miR-652-3p, hsa-miR-3615, hsa-miR-605-3p, hsa-miR-942-5p, hsa-miR-6743-5p, hsa-miR-4287, hsa-miR-3714, hsa-miR-7-5p, hsa-miR-6511a-5p, hsa-miR-6873-3p, hsa-miR-3184-5p, hsa-miR-1236-5p, hsa-miR-7152-3p, hsa-miR-4765, hsa-miR-196a-3p, hsa-miR-423-5p, hsa-miR-5088-3p, hsa-miR-744-5p, hsa-miR-490-3p, hsa-miR-4768-5p,
hsa-miR-6738-5p, hsa-miR-6865-3p, hsa-miR-4710, hsa-miR-4688, hsa-miR-4685-3p, hsa-miR-320a-3p, hsa-miR-6740-5p, hsa-miR-5194, hsa-miR-6734-5p
